GOMF_HISTONE_UBIQUITIN_LIGASE_ACTIVITY
Mus musculus, MSigDB 2026.2.Mm, GO molecular function

histone ubiquitin ligase activity

Exact source: GO:0140852

Members (14):
- Dtx3l (deltex 3-like, E3 ubiquitin ligase)
- G2e3 (G2/M-phase specific E3 ubiquitin ligase)
- Hltf (helicase-like transcription factor)
- Huwe1 (HECT, UBA and WWE domain containing 1)
- Msl2 (MSL complex subunit 2)
- Pcgf3 (polycomb group ring finger 3)
- Pcgf5 (polycomb group ring finger 5)
- Phf7 (PHD finger protein 7)
- Rnf168 (ring finger protein 168)
- Rnf2 (ring finger protein 2)
- Rnf20 (ring finger protein 20)
- Trim37 (tripartite motif-containing 37)
- Ubr2 (ubiquitin protein ligase E3 component n-recognin 2)
- Uhrf1 (ubiquitin-like, containing PHD and RING finger domains, 1)
